# Warburg micro syndrome 1

Organism: Caenorhabditis elegans
Source: Alliance of Genome Resources disease annotations
Evidence codes: IEA electronic annotation

A Warburg micro syndrome characterized by microcephaly, microphthalmia, microcornea, congenital cataracts, optic atrophy, cortical dysplasia, in particular corpus callosum hypoplasia, severely impaired intellectual development, spastic diplegia, and hypogonadism that has material basis in autosomal recessive inheritance of homozygous or compound heterozygous mutation in the RAB3GAP1 gene on chromosome 2q21.

Associated genes (1):
- rbg-1 (Rab3 GTPase-activating protein catalytic subunit): implicated via orthology, IEA based on RAB3GAP1 (Hsa)

Identifier: DOID:0110716
Synonyms: Micro Syndrome 1; WARBM1
Parent terms: is a Warburg micro syndrome
